GO term: histone H3K4 methyltransferase activity
Species: Candida tropicalis MYA-3404
Database: Gene Ontology annotations
Description: Catalysis of the reaction: S-adenosyl-L-methionine + histone H3 L-lysine (position 4) = S-adenosyl-L-homocysteine + histone H3 N6-methyl-L-lysine (position 4). This reaction is the addition of up to three methyl groups to the lysine residue at position 4 of the histone H3 protein.
Identifier: GO:0042800
Synonyms: histone H3 lysine 4-specific methyltransferase activity; histone H3K4 methylase activity; histone lysine N-methyltransferase activity (H3-K4 specific); histone methylase activity (H3-K4 specific); histone methyltransferase activity (H3-K4 specific); histone-H3K4 methyltransferase activity
Parent terms: is a protein-lysine N-methyltransferase activity; is a histone H3 methyltransferase activity
Aspect: molecular function
Evidence codes: IEA electronic annotation

Genes annotated directly (1):
- SET1 (histone methyltransferase): enables, IEA
